Organism: Homo sapiens
Source: ChEA3 tissue library, prostate
Content: genes co-expressed with the factor in samples of this tissue

Co-expressed genes (300):
PODXL2 TTLL12 GCAT REPIN1 CYB561 LRP3 GSC ALOX15 FRAT2 COL26A1 MAGEA6 PAK4 MAGEA3 MAGEA2 AIF1L CEBPA MRPL57 MESP2 ETV2 SLC25A10 GAMT NEIL2 PCCB TAFA4 PCYT2
ARHGEF26 CSAG1 ECHS1 DDT ANTKMT IGHV1OR15-6 FADS2 MPP2 FOXRED2 MAGEA12 SLC25A11 STXBP5L ATP6V0E2 MTARC1 YIF1B ZIC5 LRFN2 PEX5 QRICH2 MCAT NDN RPL22L1 PRKACB MMP15 AP1S1
BHLHA15 CYREN CBX8 EFNA2 EID1 ZNF511 ABCD1 FZD9 GRK1 RTL6 NLRP2 HPR AP1M2 SLC43A1 ADCK2 EEFSEC CPT1A ALDH18A1 POLRMTP1 PNPO ACAD9 NALF2 MAGEA1 MTCH2 CSAG4
MPC2 WNT10B TPRN GSR ACTL10 CAMKK1 NUDT8 ELL3 RGS9BP LDHD PRMT6 CMBL DUSP9 AP002414.1 INTS5 KLK15 PRDX2 GRTP1 PDX1 POLR3H SOX8 TKFC NUDT19 FRAT1 PYCR1
EEF2 PEX16 MB SEC61A1 SORD NXF2B MICU2 PIGW YWHAE SLC39A8 ALKBH5 LNX2 SRSF8 NDUFB4 SMIM45 IFNL3P1 ZNF232 COQ8A MLX ACY1 SMKR1 LRFN1 SPG21 ISOC2 IL17D
NLRX1 CBX2 RMDN3 CCDC177 SMARCD2 MAPK8IP1 ACO2 FECH SLC25A15 RP5-1028K7.3 SHMT1 PAGE1 SYNE4 UQCRFS1 PPFIA3 TLE6 PWWP2B HNRNPL NHLRC4 WNT8B ABCB6 HTR2C RCC1 EARS2 ATP4B
PRDM12 PIERCE1 P3H4 MAGEA2B CLDND2 MME PACSIN1 OSBP RP11-566K19.8 PFKM ACLY ABCA17P ALDH1B1 GTF3A AC243734.1 LYPD8 PNMA3 FOXRED1 EIF4A1 GRIN2C MLLT1 RP11-697E2.12 KLHL26 FAM81A AADAT
MAGEF1 RAB3D GPRASP2 RCC1L MIEF1 PNMA6A IGHV3-38 FAM174C OXLD1 RP11-467L19.11 HBQ1 MCRIP2 CHCHD10 APC2 HTR3A RP11-566K19.11 UBE3C CSAG3 NIPSNAP1 NDUFB10 RPA1 MRPL41 CNDP2 CCDC117 CRYL1
GAS2L1 ZAR1L RUVBL1 SLC39A3 PRPS1 F12 ODAD3 TST HOXB13 C8orf82 TLCD1 TUT1 EEF1A2 PRSS36 MED29 C1QBP MARS2 SPTBN5 SYNGR2 POLD2 SHBG ETFA NUDT16L2P MDH2 SLC9A2
GTF2H2B JPT2 EN2 LHX2 HDHD5 ZNF287 EPHX1 OGDH CDIP1 MAFB IVD PTPA RAB19 DLL3 ECHDC3 GUCD1 SNRPN ACOT2 RP11-146E13.5 TMEM97 AKAP1 DEGS1 C6orf120 TP53 QRFP
RBM15B GTF2A1 GLYR1 DLAT CLUH ABCF3 DRG2 MAZ SCAMP4 RP11-402P6.12 SF3A1 DOLK RTN4RL2 ELMO3 PDXP USP22 AC004381.6 CS MRPL49 ECH1 ATP5F1B UMPS PSKH1 DCAF6 IQANK1
SEPTIN3 AIFM1 PDHX PIK3R4 ALG1 MPI RP11-266L9.4 ATP5MF-PTCD1 HID1 OSBPL5 SLC27A2 TXN2 SAGE1 CBY3 UFSP1 ENDOD1 PARVB MID1IP1 GCHFR FAN1 APEH NETO1 FARSA MEPCE NECAP1

Transcription factor: ZBTB42 (zinc finger and BTB domain containing 42)
